Phenotype: Hypercitraturia
Species: Homo sapiens
Database: Human Phenotype Ontology gene annotations
Description: A greater than normal concentration of citrate(3-) in the urine.
Identifier: HP:0012406
Synonyms: Increased urine citrate concentration
Parent terms: is a Abnormal urine citrate concentration

Genes with this phenotype in their diseases (1):
- CLDN16 (claudin 16): renal hypomagnesemia 3 (OMIM:248250, 9/9)
